Poikiloderma with Neutropenia
Homo sapiens, Enrichr library DisGeNET

Set type: genes associated with a disease
Resource: https://www.disgenet.org

Genes (13):
C20orf181, COL14A1, CREBBP, ENOSF1, GABARAPL1, GPX3, KCNMA1, MECP2, PTEN, RECQL4, TNF, TP53, USB1
